Gene list: positive regulation of vasculogenesis
Species: Homo sapiens
Database: Harmonizome dataset GO Biological Process Annotations 2025
Description: Any process that activates or increases the frequency, rate or extent of vasculogenesis. (Gene Ontology, GO_2001214)
Link: http://amigo.geneontology.org/amigo/term/GO:2001214
Set type: biological process
Association: gene-biological process associations from curated gene annotations
Measurement: association by literature curation

Genes (10):
ASB4, CD34, CEACAM1, HIF1AN, KDR, RAP1A, RAPGEF2, RIN2, RRAS, TMEM100
